Organism: Mus musculus
Source: CellMarker 2.0
Tissue: Hypothalamic nucleus
Condition: normal

Marker genes (1):
- Gad1 (glutamate decarboxylase 1): experiment (PMID 32311511)

Cell type: GABAergic neuron, Hypothalamic nucleus
Cell Ontology: CL:0000617
Papers: Hypothalamic Pomc expression restricted to GABAergic neurons suppresses Npy overexpression and restores food intake in obese mice. Molecular metabolism 2020 (PMID 32311511)
